Organism: Xenopus tropicalis
Source: Gene Ontology annotations
Aspect: cellular component
Evidence codes: IBA biological aspect of ancestor

Genes annotated directly (3):
- prom1 (prominin 1): is active in, IBA
- prom2 (prominin 2): is active in, IBA
- prom3 (prominin 3): is active in, IBA

GO term: prominosome
An extracellular membrane-bounded vesicle that contains prominin proteins (in mouse Prom1/CD33 or Prom2) and are found in body fluids including ventricular fluid, saliva, urine and seminal fluid. In the ventricular fluid of the developing mouse brain two major classes of these particles have been observed (P2 particles of 500-1000 nm and P4 particles of 50-80 nm) which likely originate from microvilli, primary cilia and/or the midbody of neuroepithelial cells. The physiological role is not known.
Identifier: GO:0071914
Synonyms: prominin-containing extracellular membrane vesicle
Parent terms: is a extracellular vesicle
